somatic muscle attachment to chitin-based cuticle
Drosophila melanogaster, Gene Ontology annotations

The developmental process in which a somatic muscle attaches to the chitin-based cuticle. In insects, this may occur via a specialized epithelial cell adherence to the chitinous extracellular matrix and to muscle cells through their basement membrane.

Identifier: GO:0160175
Parent terms: is a somatic muscle development
Aspect: biological process
Evidence codes: IEA electronic annotation; IGI genetic interaction; IMP mutant phenotype

Genes annotated directly (20):
- Abi (Abelson interacting protein): involved in, IMP PMID:18166658
- CAP (CAP): involved in, IMP PMID:23293294
- Ced-12 (Ced-12): involved in, IMP PMID:24046451
- dnt (doughnut on 2): involved in, IMP PMID:9858720; IEA
- drl (derailed): involved in, IMP PMID:8787750; IEA
- Grip (Glutamate receptor interacting protein): involved in, IMP PMID:18039972
- if (inflated): involved in, IMP PMID:11784030; IMP PMID:17618618; IGI with Grip PMID:18039972; IMP PMID:24046451
- Ilk (Integrin linked kinase): involved in, IMP PMID:11238456; IMP PMID:24046451
- kon (kon-tiki): involved in, IMP PMID:18039972
- mas (masquerade): involved in, IMP PMID:7851790
- mbc (myoblast city): involved in, IGI with msk, Ced-12 PMID:24046451
- mew (multiple edematous wings): involved in, IGI with Grip PMID:18039972; IGI with kon PMID:18039972
- mys (myospheroid): involved in, IMP PMID:24046451
- parvin (parvin): involved in, IMP PMID:22454516
- Rac1 (Rac1): involved in, IGI with Rac2 PMID:24046451; IEA
- Rac2 (Rac2): involved in, IGI with Rac1 PMID:24046451; IEA
- rhea (rhea): involved in, IMP PMID:25754646
- slow (slowdown): involved in, IMP PMID:20110313
- Tsp (Thrombospondin): involved in, IMP PMID:17482800
- wech (wech): involved in, IMP PMID:18327251
